Ovarian_Li07_31genes
Homo sapiens, GeneSigDB

Table 1. Genes elevated in cisplatin-resistant cells

Tissue: Ovarian
Study organism: Human
Platform: Agilent_HumanGenome
Source paper: PMID 17072341, Table11

Genes (27):
- IGF1R (insulin like growth factor 1 receptor)
- GJA1 (gap junction protein alpha 1)
- EGLN3 (egl-9 family hypoxia inducible factor 3)
- ZBTB20 (zinc finger and BTB domain containing 20)
- SMARCA2 (SWI/SNF related BAF chromatin remodeling complex subunit ATPase 2)
- MIR99AHG (mir-99a-let-7c cluster host gene)
- ADGRL2 (adhesion G protein-coupled receptor L2)
- IRX3 (iroquois homeobox 3)
- NEBL (nebulette)
- TWIST1 (twist family bHLH transcription factor 1)
- CEMIP2 (cell migration inducing hyaluronidase 2)
- VWDE (von Willebrand factor D and EGF domains)
- COL11A1 (collagen type XI alpha 1 chain)
- PEG10 (paternally expressed 10)
- KYNU (kynureninase)
- MGST1 (microsomal glutathione S-transferase 1)
- ITM2A (integral membrane protein 2A)
- EPHA3 (EPH receptor A3)
- HAPLN1 (hyaluronan and proteoglycan link protein 1)
- CDH2 (cadherin 2)
- ANO3 (anoctamin 3)
- CCDC171 (coiled-coil domain containing 171)
- THSD7A (thrombospondin type 1 domain containing 7A)
- CYP1B1 (cytochrome P450 family 1 subfamily B member 1)
- UACA (uveal autoantigen with coiled-coil domains and ankyrin repeats)
- TFPI2 (tissue factor pathway inhibitor 2)
- CKLF (chemokine like factor)
